microRNA set: mir-2411
Organism: Sus scrofa
Source: miEAA, miRBase Family precursor

microRNAs (1):
ssc-mir-2411
